mitochondrion autophagosome adaptor activity
Candida albicans SC5314, Gene Ontology annotations

The binding activity of a molecule that brings together a mitochondrial membrane and an autophagosome membrane during mitophagy.

Identifier: GO:0140580
Synonyms: mitophagy receptor
Parent terms: is a autophagosome-membrane adaptor activity
Aspect: molecular function
Evidence codes: IEA electronic annotation

Genes annotated directly (1):
- CAALFM_C405620CA (uncharacterized protein): enables, IEA
